# FOXN4 (forkhead box N4)

Organism: Homo sapiens
Source: ChEA3 tissue library, skin
Content: genes co-expressed with the factor in samples of this tissue

Co-expressed genes (300):
DNTT, ACTL6B, TRBV24OR9-2, RP11-272P10.3, ENTPD8, REXO1L8P, USH1C, GPR6, RP11-93O17.1, RCC2P3, SCGN, GM2AP1, NKX2-2, INSM1, AKAIN1, AF228730.13, NEFM, TLX3, POU4F3, NSG2, TMEM132E, IGLCOR22-2, RCC2P5, CTD-3187F8.12, RP5-837I24.1,
VN1R34P, MTATP6P20, RP11-478B11.2, CD5L, GRAMD4P1, ASCL1, RP11-49P4.7, TSNAX-DISC1, UBE2MP1, RXFP3, TRBV25OR9-2, KRTAP10-13P, TP73, GEMIN8P3, GFRA2, DUSP5P2, KRT20, HPCA, PCP4, CLEC18C, SPIC, U82695.5, FMO8P, LHX3, XKR7,
CTC-490E21.12, TMEM74, RPL5P16, BNIP5, MTCL3, NEFL, NHLH1, UNCX, RP11-667M19.5, KCNC1, KCNH6, PKDREJ, SHISA7, BTNL8, MTND3P10, RP11-352B15.5, LILRA3, GOLGA8UP, MYT1, SORCS3, RP11-147B8.1, C10orf120, GCNT1P2, HID1, MUC17,
MUC13, GUSBP8, CDK5R2, UNC5A, TSSK1A, MUC2, MROH5, RP11-546B8.6, RP11-38O23.4, LACTBL1, GFI1, AL590762.11, RPSAP48, CHRNB2, ELAVL4, GON4L, NTMT2, DCANP1, CBFA2T3, CHGA, ZNF847P, VDAC1P8, GOLGA8T, SLC6A19, CTD-2012B7.1,
SHC2, SLC4A1, RIMBP2, SYN2, MALRD1, PAX7, PPIAP31, ATP2B2, RAD23BP1, ARK2C, ECEL1, ALG3P1, MYO15A, GBX1, HTR6, FOXO3B, PRSS30P, PIP5K1B, FEM1A, KAAG1, AC243790.1, CTC-447K7.1, OPALIN, KCNQ4, YBX2P1,
ABCG8, MESP1, MGAT3, ATOH1, SLC6A3, RP11-112J1.3, MEP1B, TSPY12P, CHRNA4, CEACAM20, NRXN1, GRIN3A, HNRNPA1P9, RP11-274J2.1, RPH3A, ACTN3, AC007274.5, LCT, SBK3, ADCY1, ADAM11, Z83313.1, CPLX1, IGSF21, AC026150.6,
CICP24, CIMIP2C, RNASEH1P1, FGF21, TUBA5P, CICP5, TEX14BP, ESRRG, IQSEC3, ISM2, ADGRF5P2, BRD9P2, REXO1L6P, GPR139, SPPL2B, DUX4L52, AVIL, DTX1, RP11-701H24.9, PRPH, ANHX, OR1P1, DMP1, NANOS2, RTP1,
ENPP7P9, RP11-1379J22.7, CTC-369M3.1, ASB10, KLF2P3, FOXI2, RP1-13D10.2, OPN1LW, RP11-8L8.1, MARK2P14, CELF3, SPAG11A, RP11-529A4.12, AP005242.1, RP4-630C24.1, FEM1AP4, PROP1, CTD-2358C21.2, TSPY13P, UBQLN1P1, RP11-294C11.7, COX6B1P2, TNP2, TSPY1, IGHV1OR16-1,
CTA-369K23.1, RP5-1014O16.9, IGHD3-16, RP5-1014O16.1, TBATA, AC016696.1, CLUHP1, RP11-232A1.2, RP11-597A11.3, RP11-627K11.5, RP11-81A1.8, WFDC9, RP11-88L20.1, OR4A13P, SLC25A20P1, OR8I1P, RBMY2XP, RP11-399L7.3, RPS12P10, GP9, OR13A1, AC005626.3, SAGE4P, RP11-688D15.2, MTCO1P52,
ARAFP1, C7orf33, RP5-1025A1.2, FKBP4P8, REG1A, AC079325.6, CICP8, MEP1AP4, RP11-131M6.3, REG3A, MTCO2P32, VENTXP7, CAPNS1P1, RP11-386M24.5, HBBP1, RP11-393N21.1, OR5G1P, IL31, OR2A12, RP11-747H12.1, CH507-9B2.2, CELA1, RP11-775E10.1, LCNL1, GLDCP1,
EXOC3L1, MTCO1P30, PABPC1P8, AMHR2, TRPC6P1, GOLGA8Q, TSPY11P, RP11-548K12.5, IRF5P1, RP11-432M8.5, RP11-632K21.6, SIGLECL1, OR10D5P, RP11-598O8.1, CTC-422A18.1, AC026369.1, OR5J1P, RPS29P26, RPL6P5, MRPS16P2, AP000889.1, CDK2AP2P2, CTC-260E6.7, USP17L11, OR2T7,
CTB-60E11.11, AC017028.1, HLA-DPA3, RP1-202I21.3, RP11-203M5.6, MMP26, HNRNPA3P5, RP11-321E2.6, CLUHP5, OR13Z1P, SIGLEC28P, RP11-438O11.1, WASF1P1, CD177P1, CEACAMP5, IFNWP9, MRPS21P1, RP11-361M10.3, AF146191.8, DCX, PGBD4P1, PRR12, CDC14C, CACNG3, CPNE6
